Organism: Homo sapiens
Source: MSigDB 2026.2.Hs, Human Phenotype Ontology

Members (31):
ABHD5, ANO5, PYGM, COL6A3, PNPLA2, NOTCH2NLC, TRAPPC11, MT-TL2, MT-TE, LAMP2, MLIP, MT-TL1, MYOT, MT-TN, CRYAB, GIPC1, NUTM2B-AS1, PLEC, DYSF, COL6A1, VCP, RILPL1, NEB, ABCD3, MPV17,
HNRNPA1, LDB3, COL6A2, COL12A1, MT-TS1, LRP12

Gene list: HP_PROGRESSIVE_PROXIMAL_MUSCLE_WEAKNESS
Progressive proximal muscle weakness. Lack of strength of the proximal muscles that becomes progressively more severe. [https://orcid.org/0000-0002-0736-9199]
Exact source: HP:0009073
